PGK1
Homo sapiens, miEAA, miRTarBase mature

microRNAs (63):
hsa-miR-6882-3p, hsa-miR-4758-3p, hsa-miR-548n, hsa-miR-212-5p, hsa-miR-19a-3p, hsa-miR-548am-3p, hsa-miR-619-5p, hsa-miR-548e-5p, hsa-miR-5699-5p, hsa-miR-1185-1-3p, hsa-miR-4286, hsa-miR-6783-3p, hsa-miR-324-3p, hsa-miR-548az-5p, hsa-miR-4757-5p, hsa-miR-6852-5p, hsa-miR-548ah-3p, hsa-miR-4433b-5p, hsa-miR-20a-5p, hsa-miR-6838-3p, hsa-miR-548b-3p, hsa-miR-3646, hsa-miR-96-5p, hsa-miR-4744, hsa-miR-18a-3p,
hsa-miR-6878-3p, hsa-miR-548aj-3p, hsa-miR-324-5p, hsa-miR-6744-3p, hsa-miR-27b-5p, hsa-let-7f-2-3p, hsa-miR-6507-3p, hsa-miR-5582-3p, hsa-miR-570-3p, hsa-miR-6845-3p, hsa-miR-548j-3p, hsa-miR-548c-3p, hsa-miR-6742-3p, hsa-miR-1913, hsa-miR-548ae-3p, hsa-miR-4646-3p, hsa-miR-548t-5p, hsa-miR-3133, hsa-miR-548aq-3p, hsa-miR-548x-3p, hsa-miR-548at-5p, hsa-miR-6509-3p, hsa-miR-1185-2-3p, hsa-miR-4707-3p, hsa-miR-200a-3p,
hsa-miR-610, hsa-miR-6506-5p, hsa-miR-125a-3p, hsa-miR-141-3p, hsa-miR-3185, hsa-miR-181a-2-3p, hsa-miR-19b-3p, hsa-miR-6835-3p, hsa-miR-3189-5p, hsa-miR-4433a-5p, hsa-miR-1343-3p, hsa-miR-186-5p, hsa-miR-5683
